Intracellular Vesicle (GO:0097708)
Homo sapiens, Enrichr library GO Cellular Component 2026

Set type: genes annotated to a Gene Ontology cellular component
Resource: http://www.geneontology.org/

Genes (14):
ABCA1, ABCA13, AP3B2, APPL1, AQP8, EGFR, ITSN1, ITSN2, MCOLN1, PLCG2, RAB29, SLC5A1, TMEM163, TYRP1
